Organism: Homo sapiens
Source: Gene Ontology annotations
Aspect: molecular function
Evidence codes: IBA biological aspect of ancestor; IDA direct assay; IEA electronic annotation; IMP mutant phenotype; NAS non-traceable author statement; TAS traceable author statement

Genes annotated directly (1):
- MTHFS (methenyltetrahydrofolate synthetase): enables, IMP PMID:12764149; IDA PMID:19738041; IDA (occurs in liver; occurs in mitochondrion) PMID:7766710; NAS PMID:8522195; 3 more

GO term: 5-formyltetrahydrofolate cyclo-ligase activity
Catalysis of the reaction: 5-formyltetrahydrofolate + ATP = 5,10-methenyltetrahydrofolate + ADP + H+ + phosphate.
Identifier: GO:0030272
Parent terms: is a cyclo-ligase activity
